# N-acetylgalactosamine 4-sulfate 6-O-sulfotransferase activity

Organism: Homo sapiens
Source: Gene Ontology annotations
Aspect: molecular function
Evidence codes: IBA biological aspect of ancestor; IDA direct assay; IEA electronic annotation; TAS traceable author statement

Catalysis of the reactions: n 3'-phosphoadenylyl sulfate + chondroitin 4'-sulfate = n adenosine 3',5'-bisphosphate + chondroitin 4',6'-bissulfate + n H+, and n 3'-phosphoadenylyl sulfate + dermatan 4'-sulfate = n adenosine 3',5'-bisphosphate + dermatan 4',6'-bissulfate + n H+.

Genes annotated directly (2):
- CHST11 (carbohydrate sulfotransferase 11): enables, IEA
- CHST15 (carbohydrate sulfotransferase 15): enables, IDA PMID:11572857; TAS; IEA; IBA

Identifier: GO:0050659
Parent terms: is a sulfotransferase activity
